Organism: Mus musculus
Source: miEAA, miRPathDB GO Biological process mature

microRNAs (2):
- mmu-miR-186-5p
- mmu-miR-142a-5p

microRNA set: regulation of stress fiber assembly
